kcc3
Homo sapiens, Harmonizome dataset GeneRIF Biological Term Annotations

Set type: biological term
Association: gene-biological term associations from literature-supported statements describing functions of genes
Measurement: association by literature curation

Genes (8):
CDH1, CKB, CTNNB1, SLC12A2, SLC12A4, SLC12A6, SLC12A7, VAV2
